microRNA set: GUGUCCC
Species: Mus musculus
Database: miEAA, miRBase Seed family mature

microRNAs (1):
- mmu-miR-6995-3p
